Organism: Homo sapiens
Source: ChEA3 tissue library, lymphatic
Content: genes co-expressed with the factor in samples of this tissue

Co-expressed genes (300):
PSMB11, ST8SIA2, IRS4, DEFA6, FOXN1, CCL25, RAG1, TBATA, PRSS16, ASCL1, SLC46A2, LIN28B, SLC17A8, PNMA8A, RP1-37N7.5, CD1B, FAM163A, PAX1, CLEC2L, PRKCG, DMRT2, CD1E, AGTR2, SLIT1, EPX,
NXPH2, JPH1, OLFM3, NKAIN4, GABRA1, CALN1, RAB42, FATE1, ADA, CYP26B1, CIB2, SMPD3, PAFAH2, GRAP2, SSTR3, EPHA1, KRT19P1, CAPN11, TCF7, EMILIN3, NAT14, MAPK4, STMN1, IL17REL, OR10R1P,
BHLHE23, ZBED2, ABCD3, KRT32, IL36A, COL17A1, GJB6, KCNIP3, KRT31, RAG2, TRBV4-3, CFC1, DEFA8P, FRMD1, CCR9, CD1A, DLEU7, CD8B, STOX1, CAPSL, ELOVL4, MTA3, PLEK2, PTCRA, LZTFL1,
FOXO6, CRYGN, RP11-872D17.8, IGHVIII-67-4, AC104389.2, C22orf31, TRBV12-5, TUBB, DCC, PTP4A2, TERT, ADORA2A, NUCB2, TOP2A, CBX2, CYMP, TRBV12-4, KRT5, CD4, LIG4, CNTNAP2, S100A14, PSIP1, RP1-232L24.2, TMEM72,
UHRF1, TRBV5-1, KLF13, GAL3ST4, HS3ST6, RMND5A, GSE1, LETM1, GPR31, AXIN2, PKP1, TCF12, TP53AIP1, CHRM2, HDAC7, PRG2, GUCY2F, PITPNM2, SLC35F3, PRG3, IKZF2, NEUROG1, ZNF750, PABPC4L, C11orf16,
EPHB6, CD3G, IGF2BP1, CD1C, DEFA9P, PTGDR2, CRIPTO, NRK, ITM2A, MTCYBP16, TRBV12-3, KRT8P8, SCN7A, AQP3, TMPO, LMNB1, SLC7A3, EDEM1, LSM3P3, NPPC, RP11-766F14.2, NEURL3, PTPRD, E2F2, CAPN6,
STAG2, CTCF, PXYLP1, TP63, PLCL1, GRSF1, EVPLL, ADGRG2, SH2D1A, SH2D7, GLI2, NTF4, TRBC2, OR10AC1, LAIR1, AC011155.1, EPHX2, LRRC14B, OR7E122P, CHD1, PNMA8B, GAS2L1P1, PTK7, IGHV3-57, TOP2B,
UGT3A2, TRBV10-3, ZNF711, NNAT, TRBV9, NPFFR2, MNS1, LRRC10B, LY75, NPTX1, KDM1A, ARHGAP19, TRBV8-2, RNASEH2B, CHD4, COL11A2, SSBP3, SMC4, PEX5, TFDP2, GPC2, HTR5A, SMARCA4, PLAG1, KREMEN2,
DLGAP5, COL27A1, CLC, UTF1, SCN2B, CD3E, CYP3A4, CSH1, KRT8P11, ATP10B, TRBV4-1, MOB1B, WNK2, DAPK1, CBX5, THEMIS, PPP2R3B, NSD2, TRBV20-1, ACSM6, CCDC8, CTB-14A14.2, MYB, PDYN, HSPA8P20,
FOXD4L3, PLTP, SH3GL3, RP5-901A4.5, KRT17P3, MAL, VASH2, DDR1, DSG3, DRD1, IGDCC4, UBTF, KCNA2, PRL, PPP1R1C, TRAV18, KRT17P1, MYBPC2, TRBV6-2, CTB-147C22.3, CDH3, CBFA2T3, OXCT1, EIF4G2, CLEC1A,
TRBV6-1, BUB1B, HDAC4, HOMER2P2, BEST3, CHRNA3, MKI67, FBXL12, TRBV5-3, MAP1A, SLC29A1, LBR, DHX9, ARHGAP42, COL26A1, DCK, ALPK2, COL6A6, NLGN4X, IGHVIII-13-1, VN1R76P, SMC2, LYST, RAD21, CLDN19,
LRRN3, ELFN1, KIAA1549, CAMK4, DHFR, OR7E83P, XCR1, CYP2U1, ANHX, DSC3, PCNA, TSC22D1, TRIM43, LRRC17, H3C6, OR10T2, CUX1, CENPF, SCAI, HMGN2, TRBV30, TRDJ3, MATR3, SOWAHA, HNRNPA1

Transcription factor: HES3 (hes family bHLH transcription factor 3)
